Disease: neurodegenerative disease
Species: Mus musculus
Database: Rat Genome Database disease ontology annotations
Description: A central nervous system disease that results in the progressive deterioration of function or structure of neurons.
Identifier: DOID:1289
Synonyms: central nervous system degenerative diseases; degenerative disease; Degenerative Neurologic Disease; degenerative neurologic diseases; Degenerative Neurologic Disorder; degenerative neurologic disorders
Parent terms: is a central nervous system disease; is a nervous system disease
Child terms with annotated genes: aceruloplasminemia (2); synucleinopathy (305); hereditary ataxia (321); pontocerebellar hypoplasia (28); stress-induced childhood-onset neurodegeneration with variable ataxia and seizures (1); childhood-onset neurodegeneration with brain atrophy (1); early-childhood-onset neurodegeneration with retinitis pigmentosa, sensorineural hearing loss, and demyelinating peripheral neuropathy (1); X-linked female-restricted neurodegenerative disorder with Parkinsonism and cognitive impairment (1); PEHO syndrome (3); neuronal intranuclear inclusion disease (1); neurodevelopmental disorder with regression, abnormal movements, loss of speech, and seizures (1); neurodegeneration with ataxia, dystonia, and gaze palsy, childhood-onset (2); agenesis of the corpus callosum with peripheral neuropathy (2); Huntington's disease-like 2 (1); neurodegeneration with brain iron accumulation (21); secondary Parkinson disease (18); olivopontocerebellar atrophy (20); motor neuron disease (322); demyelinating disease (376); multiple system atrophy (36); prion disease (52); tauopathy (480); Childhood-Onset Neurodegeneration with Cerebellar Atrophy (1); NEURODEGENERATION, CHILDHOOD-ONSET, WITH PROGRESSIVE MICROCEPHALY (1); NEURODEGENERATION, INFANTILE-ONSET, BIOTIN-RESPONSIVE (1); Nervous System Heredodegenerative Disorders (1206); Childhood-onset Neurodegeneration with Ataxia, Tremor, Optic Atrophy, and Cognitive Decline (1); LEUKOENCEPHALOPATHY, DEVELOPMENTAL DELAY, AND EPISODIC NEUROLOGIC REGRESSION SYNDROME (1); Nervous System Paraneoplastic Syndromes (23); TDP-43 Proteinopathies (272); NEURODEGENERATION, CHILDHOOD-ONSET, WITH CEREBELLAR ATAXIA AND COGNITIVE DECLINE (1); Idiopathic Basal Ganglia Calcification 6 (1); BRAIN ABNORMALITIES, NEURODEGENERATION, AND DYSOSTEOSCLEROSIS (1); SEIZURES, EARLY-ONSET, WITH NEURODEGENERATION AND BRAIN CALCIFICATIONS (1); Subacute Combined Degeneration (2); Recurrent Metabolic Crises with Variable Encephalomyopathic Features and Neurologic Regression (2); Idiopathic Basal Ganglia Calcification 7 (1); Idiopathic Basal Ganglia Calcification 1 (8); Neurodegeneration with Ataxia and Late-Onset Optic Atrophy (1); NEURODEGENERATION, CHILDHOOD-ONSET, WITH MULTISYSTEM INVOLVEMENT DUE TO MITOCHONDRIAL DYSFUNCTION (1); NEURODEGENERATION AND SEIZURES DUE TO COPPER TRANSPORT DEFECT (1); FINCA Syndrome (1); NEURODEGENERATION WITH DEVELOPMENTAL DELAY, EARLY RESPIRATORY FAILURE, MYOCLONIC SEIZURES, AND BRAIN ABNORMALITIES (1); NEURODEGENERATION, EARLY-ONSET, WITH CHOREOATHETOID MOVEMENTS AND MICROCYTIC ANEMIA (1); NEURODEGENERATION, INFANTILE-ONSET, WITH OPTIC ATROPHY AND BRAIN ABNORMALITIES (1); primary cerebellar degeneration (338); eye degenerative disease (577)
Further genes annotated only to more specific terms: 2369
Evidence codes: EXP inferred from experiment; IAGP association of genotype and phenotype; IDA direct assay; IEP expression pattern; IMP mutant phenotype; ISO sequence orthology

Genes annotated directly (62):
- Adnp (activity-dependent neuroprotective protein): IDA PMID:10037502
- Agpat3 (1-acylglycerol-3-phosphate O-acyltransferase 3): ISO from CTD PMID:15964507
- Aimp1 (aminoacyl tRNA synthetase complex-interacting multifunctional protein 1): ISO PMID:12429238
- Aplp2 (amyloid beta precursor-like protein 2): ISO PMID:12372026
- Apod (apolipoprotein D): ISO from CTD PMID:18458334
- App (amyloid beta precursor protein): ISO from CTD PMID:16122394
- Atg7 (autophagy related 7): ISO PMID:26208597
- Atxn1 (ataxin 1): ISO from CTD PMID:28182653
- C3 (complement component 3): ISO PMID:27769255
- Cat (catalase): treatment, ISO PMID:26208597
- Cebpb (CCAAT/enhancer binding protein beta): ISO PMID:27769255
- Clec16a (C-type lectin domain family 16, member A): IAGP from MouseDO
- Cryab (crystallin, alpha B): ISO from CTD PMID:15964507
- Dctn1 (dynactin 1): IMP PMID:18364389
- Epo (erythropoietin): ISO from CTD PMID:15816862 | susceptibility, ISO PMID:16339796
- Fth1 (ferritin heavy polypeptide 1): ISO from CTD PMID:15964507
- Ftl1 (ferritin light polypeptide 1): EXP from CTD PMID:15964507; IEP PMID:19519778; ISO PMID:15099026; 1 more
- Fus (fused in sarcoma): ISO PMID:21908872
- Gc (vitamin D binding protein): ISO PMID:19000909
- Gdnf (glial cell line derived neurotrophic factor): ISO from CTD PMID:11592846
- Gm2a (GM2 ganglioside activator protein): ISO from ClinVar PMID:25558065
- Got2 (glutamatic-oxaloacetic transaminase 2, mitochondrial): ISO PMID:26631339
- Gpx3 (glutathione peroxidase 3): ISO from CTD PMID:15964507
- Gria3 (glutamate receptor, ionotropic, AMPA3 (alpha 3)): ISO from ClinVar PMID:25741868
- Gsr (glutathione reductase): ISO from CTD PMID:15964507
- Gstm1 (glutathione S-transferase, mu 1): ISO from CTD PMID:15964507
- Gstm2 (glutathione S-transferase, mu 2): ISO from CTD PMID:15964507
- Gstm4 (glutathione S-transferase, mu 4): ISO from CTD PMID:15964507
- Gstm6 (glutathione S-transferase, mu 6): EXP from CTD PMID:15964507
- Gsto1 (glutathione S-transferase omega 1): ISO from CTD PMID:15964507
- Hcrt (hypocretin): ISO from CTD PMID:23246865
- Hmox1 (heme oxygenase 1): ISO from CTD PMID:10942521
- Hpdl (4-hydroxyphenylpyruvate dioxygenase-like): IAGP from MouseDO
- Hspa4 (heat shock protein family A (Hsp70) member 4): IEP PMID:18601936
- Ido1 (indoleamine 2,3-dioxygenase 1): ISO from CTD PMID:16365156
- Il6 (interleukin 6): ISO from CTD PMID:12836160
- Ireb2 (iron responsive element binding protein 2): IMP PMID:18685102
- Itpr1 (inositol 1,4,5-trisphosphate receptor 1): onset, IEP PMID:20219645
- Kynu (kynureninase): ISO from CTD PMID:16365156
- Lrrk2 (leucine-rich repeat kinase 2): ISO PMID:24927544
- Mapt (microtubule-associated protein tau): ISO from CTD PMID:9789048
- Mgst1 (microsomal glutathione S-transferase 1): ISO from CTD PMID:15964507
- Mri1 (methylthioribose-1-phosphate isomerase 1): ISO from ClinVar PMID:25741868
- Ngf (nerve growth factor): ISO from CTD PMID:24244623
- Ngfr (nerve growth factor receptor (TNFR superfamily, member 16)): ISO from CTD PMID:12097334
- Nqo1 (NAD(P)H dehydrogenase, quinone 1): treatment, ISO PMID:28620296
- Nr1h2 (nuclear receptor subfamily 1, group H, member 2): IAGP PMID:20467332
- Pank2 (pantothenate kinase 2): ISO from CTD PMID:16450344
- Pde8b (phosphodiesterase 8B): ISO from CTD PMID:20085714
- Pkd2 (polycystin 2, transient receptor potential cation channel): ISO from CTD PMID:25013951
- Pla2g6 (phospholipase A2, group VI): IMP PMID:24919816
- Psen1 (presenilin 1): ISO from CTD PMID:23541064
- Rgn (regucalcin): IEP PMID:19437547
- Selenop (selenoprotein P): ISO from CTD PMID:15964507
- Sirt1 (sirtuin 1): ISO from CTD PMID:17581637
- Snca (synuclein, alpha): ISO from CTD PMID:17296847
- Sod2 (superoxide dismutase 2, mitochondrial): ISO from CTD PMID:10942521
- Sptan1 (spectrin alpha, non-erythrocytic 1): ISO from CTD PMID:25015659
- Tardbp (TAR DNA binding protein): ISO from CTD PMID:33479441
- Tbcd (tubulin-specific chaperone d): ISO from CTD PMID:27666370
- Ttc19 (tetratricopeptide repeat domain 19): ISO from CTD PMID:21278747
- Vim (vimentin): ISO from CTD PMID:16831193
